Organism: Candida dubliniensis CD36
Source: Gene Ontology annotations
Aspect: cellular component
Evidence codes: IEA electronic annotation

Genes annotated directly (1):
- KAR3 (Kar3p): part of, IEA

GO term: minus-end kinesin complex
Any complex that includes a dimer of molecules from the kinesin superfamily and any associated proteins, and moves towards the minus end of a microtubule.
Identifier: GO:0005872
Parent terms: is a kinesin complex
